Phenotype: abnormal gastrointestinal brush cell morphology
Species: Mus musculus
Database: Mouse Genome Informatics, Mammalian Phenotype annotations of single-gene genotypes
Description: any structural anomaly in cells characterized by a tuft of blunt, squat microvilli typically found in the gastrointestinal tract
Identifier: MP:0014353
Synonyms: abnormal digestive tract fibrillovesicular cell morphology; abnormal digestive tract multivesicular cell morphology; abnormal digestive tract tuft cell morphology; abnormal gastrointestinal tract caveolated cell morphology
Parent terms: is a abnormal digestive system morphology; is a abnormal brush cell morphology

Genes whose perturbation gives this phenotype (2):
- Pou2af2 (POU domain, class 2, associating factor 2): Pou2af2<em1Crva>/Pou2af2<em1Crva> PMID:35576971
- Mex3a (mex3 RNA binding family member A): Mex3a<tm1.1(KOMP)Vlcg>/Mex3a<tm1.1(KOMP)Vlcg> PMID:32052574
